microRNA set: cyclin-dependent protein kinase activity
Species: Mus musculus
Database: miEAA, miRPathDB GO Molecular function mature

microRNAs (1):
- mmu-miR-1948-3p
